Organism: Aspergillus nidulans FGSC A4
Source: Gene Ontology annotations
Aspect: biological process
Evidence codes: IEA electronic annotation

Genes annotated directly (1):
- csnH: involved in, IEA

GO term: COP9 signalosome assembly
The aggregation, arrangement and bonding together of a set of components to form a COP9 signalosome.
Identifier: GO:0010387
Parent terms: is a protein-containing complex assembly
